microRNA set: NONHSAG025813
Species: Homo sapiens
Database: miEAA, NPInter precursor

microRNAs (3):
- hsa-mir-206
- hsa-mir-411
- hsa-mir-122
